microRNA set: B3GALT1
Species: Homo sapiens
Database: miEAA, miRTarBase mature

microRNAs (1):
hsa-miR-26b-5p
